# membrane hyperpolarization

Organism: Canis lupus familiaris
Source: Gene Ontology annotations
Aspect: biological process
Evidence codes: IEA electronic annotation; ISS sequence or structural similarity

The process in which membrane potential increases with respect to its steady-state potential, usually from negative potential to a more negative potential. For example, during the repolarization phase of an action potential the membrane potential often becomes more negative or hyperpolarized before returning to the steady-state resting potential.

Genes annotated directly (2):
- CFTR (CF transmembrane conductance regulator): involved in, IEA; ISS
- KCNA5 (potassium voltage-gated channel subfamily A member 5): involved in, IEA

Identifier: GO:0060081
Parent terms: is a regulation of membrane potential
